Organism: Rattus norvegicus
Source: Alliance of Genome Resources disease annotations
Evidence codes: IEA electronic annotation

Associated genes (1):
- Nfix (nuclear factor I X): implicated via orthology, IEA based on NFIX (Hsa)

Disease: Marshall-Smith syndrome
A syndrome that is characterized by advanced bone age, failure to thrive, respiratory problems, dysmorphic facial features, and variable mental retardation.
Identifier: DOID:0050858
Synonyms: MRSHSS
Parent terms: is a septooptic dysplasia; is a bone development disease; is a syndrome; is a Multiple Abnormalities; is a Craniofacial Abnormalities
